Phenotype: Atrophic scars
Species: Homo sapiens
Database: Human Phenotype Ontology gene annotations
Description: Scars that form a depression compared to the level of the surrounding skin because of damage to the collagen, fat or other tissues below the skin.
Identifier: HP:0001075
Synonyms: Sunken or indented skin due to damage; Thin, atrophic scars
Parent terms: is a Atypical scarring of skin; is a Dermal atrophy
Child terms with annotated genes: Cigarette-paper scars (10); Widened atrophic scar (2)

Genes with this phenotype in their diseases (33):
- FKBP14 (FKBP prolyl isomerase 14): Kyphoscoliotic Ehlers-Danlos syndrome due to FKBP22 deficiency (ORPHA:300179, frequent)
- LAMA3 (laminin subunit alpha 3): Intermediate generalized junctional epidermolysis bullosa (ORPHA:79402, very frequent); junctional epidermolysis bullosa Herlitz type (OMIM:226700)
- LAMC2 (laminin subunit gamma 2): Intermediate generalized junctional epidermolysis bullosa (ORPHA:79402, very frequent); junctional epidermolysis bullosa Herlitz type (OMIM:226700)
- PLOD1 (procollagen-lysine,2-oxoglutarate 5-dioxygenase 1): Kyphoscoliotic Ehlers-Danlos syndrome due to lysyl hydroxylase 1 deficiency (ORPHA:1900, frequent)
- KRT14 (keratin 14): epidermolysis bullosa simplex 1A, generalized severe (OMIM:131760, occasional); Autosomal recessive generalized epidermolysis bullosa simplex (ORPHA:89838, occasional); Localized epidermolysis bullosa simplex (ORPHA:79400, very rare); 1 more
- AEBP1 (AE binding protein 1): Ehlers-Danlos syndrome, classic-like, 2 (OMIM:618000, 3/3)
- COL5A1 (collagen type V alpha 1 chain): Multifocal Fibromuscular Dysplasia (OMIM:619329, 2/6); Classical Ehlers-Danlos syndrome (ORPHA:287, very frequent)
- THBS2 (thrombospondin 2): Ehlers-Danlos syndrome, classic-like, 3 (OMIM:620865, 3/3)
- B4GALT7 (beta-1,4-galactosyltransferase 7): B4GALT7-related spondylodysplastic Ehlers-Danlos syndrome (ORPHA:75496, frequent); Ehlers-Danlos syndrome, spondylodysplastic type, 1 (OMIM:130070, 4/32)
- ADAMTSL2 (ADAMTS like 2): Dermatosparaxis Ehlers-Danlos syndrome (ORPHA:1901, frequent)
- ITGA6 (integrin subunit alpha 6): junctional epidermolysis bullosa with pyloric atresia (OMIM:226730)
- C1S (complement C1s): Periodontal Ehlers-Danlos syndrome (ORPHA:75392, frequent)
- SMAD3 (SMAD family member 3): aneurysm-osteoarthritis syndrome (OMIM:613795, 9/44)
- COL3A1 (collagen type III alpha 1 chain): polymicrogyria with or without vascular-type Ehlers-Danlos syndrome (OMIM:618343)
- KRT5 (keratin 5): epidermolysis bullosa simplex 1A, generalized severe (OMIM:131760, occasional); Autosomal recessive generalized epidermolysis bullosa simplex (ORPHA:89838, occasional); Localized epidermolysis bullosa simplex (ORPHA:79400, very rare); 1 more
- COL5A2 (collagen type V alpha 2 chain): Ehlers-Danlos syndrome, classic type, 2 (OMIM:130010, 4/4); Classical Ehlers-Danlos syndrome (ORPHA:287, very frequent)
- ADAMTS2 (ADAM metallopeptidase with thrombospondin type 1 motif 2): Dermatosparaxis Ehlers-Danlos syndrome (ORPHA:1901, frequent); Ehlers-Danlos syndrome, dermatosparaxis type (OMIM:225410, 3/4)
- COL12A1 (collagen type XII alpha 1 chain): Myopathic Ehlers-Danlos syndrome (ORPHA:536516, frequent); Bethlem myopathy 2 (OMIM:616471, 3/5)
- LAMB3 (laminin subunit beta 3): Intermediate generalized junctional epidermolysis bullosa (ORPHA:79402, very frequent); junctional epidermolysis bullosa Herlitz type (OMIM:226700)
- COL17A1 (collagen type XVII alpha 1 chain): Late-onset junctional epidermolysis bullosa (ORPHA:79406); Intermediate generalized junctional epidermolysis bullosa (ORPHA:79402, very frequent)
- MMP1 (matrix metallopeptidase 1): Autosomal recessive generalized dystrophic epidermolysis bullosa, severe form (ORPHA:79408, very frequent)
- COL7A1 (collagen type VII alpha 1 chain): Autosomal recessive generalized dystrophic epidermolysis bullosa, severe form (ORPHA:79408, very frequent); Recessive dystrophic epidermolysis bullosa inversa (ORPHA:79409, frequent); recessive dystrophic epidermolysis bullosa (OMIM:226600, 2/2); 7 more
- DSE (dermatan sulfate epimerase): Musculocontractural Ehlers-Danlos syndrome (ORPHA:2953, very frequent); Ehlers-Danlos syndrome, musculocontractural type 2 (OMIM:615539, 1/1)
- PLEC (plectin): junctional epidermolysis bullosa with pyloric atresia (OMIM:226730); Epidermolysis bullosa simplex with pyloric atresia (ORPHA:158684, occasional)
- CHST14 (carbohydrate sulfotransferase 14): Ehlers-Danlos syndrome, musculocontractural type 1 (OMIM:601776, 5/6); Musculocontractural Ehlers-Danlos syndrome (ORPHA:2953, very frequent)
- COL1A2 (collagen type I alpha 2 chain): Ehlers-Danlos syndrome, cardiac valvular type (OMIM:225320); Cardiac-valvular Ehlers-Danlos syndrome (ORPHA:230851, frequent); Ehlers-Danlos syndrome, arthrochalasia type, 2 (OMIM:617821, very rare); 1 more
- LRP1 (LDL receptor related protein 1): Atrophoderma vermiculata (ORPHA:79100, very frequent)
- ADA2 (adenosine deaminase 2): Sneddon syndrome (OMIM:182410, 3/4)
- C1R (complement C1r): Ehlers-Danlos syndrome, periodontal type 1 (OMIM:130080, 21/36); Periodontal Ehlers-Danlos syndrome (ORPHA:75392, frequent)
- B3GALT6 (beta-1,3-galactosyltransferase 6): B3GALT6-related spondylodysplastic Ehlers-Danlos syndrome (ORPHA:536467, frequent); Ehlers-Danlos syndrome, spondylodysplastic type, 2 (OMIM:615349, 5/10)
- CARMIL2 (capping protein regulator and myosin 1 linker 2): severe combined immunodeficiency due to CARMIL2 deficiency (OMIM:618131)
- COL1A1 (collagen type I alpha 1 chain): Classical Ehlers-Danlos syndrome (ORPHA:287, very frequent); Arthrochalasia Ehlers-Danlos syndrome (ORPHA:1899, occasional)
- ITGB4 (integrin subunit beta 4): junctional epidermolysis bullosa with pyloric atresia (OMIM:226730); Epidermolysis bullosa simplex with pyloric atresia (ORPHA:158684, occasional); Intermediate generalized junctional epidermolysis bullosa (ORPHA:79402, very frequent)

Genes in whose patients this phenotype was looked for and not seen (4):
- COL1A1 : Ehlers-Danlos syndrome, arthrochalasia type (OMIM:130060, 0/1)
- DST (dystonin): epidermolysis bullosa simplex 3, localized or generalized intermediate, with BP230 deficiency (OMIM:615425, 0/1)
- FKBP14 : Ehlers-Danlos syndrome, kyphoscoliotic type, 2 (OMIM:614557, 0/6)
- TNXB (tenascin XB): Ehlers-Danlos syndrome due to tenascin-X deficiency (OMIM:606408, 0/8)

Further genes annotated to more specific terms (5):
COL6A1, COL6A2, COL6A3, CTSC, SLC39A13
